congenital disorder of glycosylation Iy
Homo sapiens, Alliance of Genome Resources disease annotations

A congenital disorder of glycosylation I that is characterized by neurologic abnormalities (global developmental delay in language, social skills and fine and gross motor development, intellectual disability, hypotonia, microcephaly, seizures/epilepsy), facial dysmorphism (deep set eyes, large ears, hypoplastic vermillion of upper lip, large mouth with widely spaced teeth), feeding problems often due to chewing difficulties and aversion to food with certain textures, failure to thrive, gastrointestinal abnormalities (reflux or vomiting) and strabismus and has material basis in hemizygous mutation in the SSR4 gene on chromosome Xq28.

Identifier: DOID:0080574
Synonyms: CDG1Y; CDG IY; CDGIy; congenital disorder of glycosylation 1y; congenital disorder of glycosylation type 1Y; congenital disorder of glycosylation, type Iy
Parent terms: is a congenital disorder of glycosylation type I; is a X-linked recessive disease
Evidence codes: IAGP association of genotype and phenotype

Associated genes (1):
- SSR4 (signal sequence receptor subunit 4): implicated, IAGP
